mir-6317
Rattus norvegicus, miEAA, miRBase Family precursor

microRNAs (2):
rno-mir-6317-1 rno-mir-6317-2
